Disease: Pseudoxanthomatous diffuse cutaneous mastocytosis
Species: Homo sapiens
Database: Orphanet rare diseases and associated genes
Description: Pseudoxanthomatous diffuse cutaneous mastocytosis (PDCM) is a rare form of diffuse cutaneous mastocytosis (DCM) characterized by yellow-orange infiltrated and xanthogranuloma-like lesions with only limited blistering.
Identifier: ORPHA:280794
Parent terms: is a Diffuse cutaneous mastocytosis

Associated genes (1):
- KIT (KIT proto-oncogene, receptor tyrosine kinase): disease-causing germline mutation(s), PMID:15173254
